Organism: Homo sapiens
Source: Human Phenotype Ontology gene annotations

Genes with this phenotype in their diseases (17):
- DLST (dihydrolipoamide S-succinyltransferase): Hereditary pheochromocytoma-paraganglioma (ORPHA:29072, frequent)
- DNMT3A (DNA methyltransferase 3 alpha): Sporadic pheochromocytoma/secreting paraganglioma (ORPHA:276621, frequent)
- EPAS1 (endothelial PAS domain protein 1): Sporadic pheochromocytoma/secreting paraganglioma (ORPHA:276621, frequent)
- FH (fumarate hydratase): Hereditary pheochromocytoma-paraganglioma (ORPHA:29072, frequent)
- KIF1B (kinesin family member 1B): pheochromocytoma (OMIM:171300); Hereditary pheochromocytoma-paraganglioma (ORPHA:29072, frequent)
- MAX (MYC associated transcriptional regulator X): pheochromocytoma (OMIM:171300); Hereditary pheochromocytoma-paraganglioma (ORPHA:29072, frequent)
- MDH2 (malate dehydrogenase 2): Hereditary pheochromocytoma-paraganglioma (ORPHA:29072, frequent)
- NF1 (neurofibromin 1): Hereditary pheochromocytoma-paraganglioma (ORPHA:29072, frequent)
- RET (ret proto-oncogene): pheochromocytoma (OMIM:171300); Hereditary pheochromocytoma-paraganglioma (ORPHA:29072, frequent); Sporadic pheochromocytoma/secreting paraganglioma (ORPHA:276621, frequent)
- SDHA (succinate dehydrogenase complex flavoprotein subunit A): Hereditary pheochromocytoma-paraganglioma (ORPHA:29072, frequent)
- SDHAF2 (succinate dehydrogenase complex assembly factor 2): Hereditary pheochromocytoma-paraganglioma (ORPHA:29072, frequent)
- SDHB (succinate dehydrogenase complex iron sulfur subunit B): Hereditary pheochromocytoma-paraganglioma (ORPHA:29072, frequent); Sporadic pheochromocytoma/secreting paraganglioma (ORPHA:276621, frequent)
- SDHC (succinate dehydrogenase complex subunit C): Hereditary pheochromocytoma-paraganglioma (ORPHA:29072, frequent)
- SDHD (succinate dehydrogenase complex subunit D): Hereditary pheochromocytoma-paraganglioma (ORPHA:29072, frequent); Sporadic pheochromocytoma/secreting paraganglioma (ORPHA:276621, frequent)
- SLC25A11 (solute carrier family 25 member 11): Hereditary pheochromocytoma-paraganglioma (ORPHA:29072, frequent)
- TMEM127 (transmembrane protein 127): pheochromocytoma (OMIM:171300); Hereditary pheochromocytoma-paraganglioma (ORPHA:29072, frequent)
- VHL (von Hippel-Lindau tumor suppressor): pheochromocytoma (OMIM:171300); Hereditary pheochromocytoma-paraganglioma (ORPHA:29072, frequent); Sporadic pheochromocytoma/secreting paraganglioma (ORPHA:276621, frequent)

Phenotype: Positive regitine blocking test
A positive response to the regitine blocking test consisting of a substantial reduction in blood pressure following administration of regitine, indicative of the presence of increased levels of epinephrine and norepinephrine in the circulation, which is seen in pheochromocytoma-associated hypertension.
Identifier: HP:0003574
Parent terms: is a Hypertension associated with pheochromocytoma
